# negative regulation of phosphoprotein phosphatase activity (GO:0032515)

Organism: Drosophila melanogaster
Source: FlyEnrichr library GO Biological Process GeneRIF Predicted zscore
Set type: genes predicted for the term from their co-expression with genes already linked to it

Genes (97):
- Akt (Akt kinase)
- shn (schnurri)
- Pat1 (Protein interacting with APP tail-1)
- mop (myopic)
- Prosap (prosap)
- babo (baboon)
- dos (daughter of sevenless)
- stac (staccato)
- loco (locomotion defects)
- spg (sponge)
- Csk (C-terminal Src kinase)
- Rip11 (Rab11 interacting protein)
- Patronin (patronin)
- robo1 (roundabout 1)
- Xrp1 (Xrp1)
- cindr (CIN85 and CD2AP related)
- Patj (patj)
- sd (scalloped)
- Src42A (Src oncogene at 42A)
- Apc (APC-like)
- Strica (Ser/Thr-rich caspase)
- cpb (capping protein beta)
- Rala (Ras-like protein A)
- l(2)gd1 (lethal (2) giant discs 1)
- pes (peste)
- pnt (pointed)
- scaf (scarface)
- AGO2 (Argonaute 2)
- kuz (kuzbanian)
- kst (karst)
- Exo84 (Exocyst 84)
- Hipk (Homeodomain interacting protein kinase)
- Opa1 (Optic atrophy 1)
- RhoGEF2 (Rho guanine nucleotide exchange factor 2)
- ush (u-shaped)
- CG3251 (uncharacterized protein)
- spi (spitz)
- HDAC4 (Histone deacetylase 4)
- blanks (blanks)
- Sec6 (Secretory 6)
- Jra (Jun-related antigen)
- Swip-1 (Swiprosin-1)
- Sara (Smad anchor for receptor activation)
- Graf (GTPase regulator associated with FAK)
- Hrs (Hepatocyte growth factor regulated tyrosine kinase substrate)
- Pak (p21-activated kinase)
- ena (enabled)
- MTF-1 (Metal response element-binding Transcription Factor-1)
- Cdc42 (Cell division cycle 42)
- trr (trithorax-related)
- C3G (C3G guanyl-nucleotide exchange factor)
- Ge-1 (Ge-1)
- MAPk-Ak2 (MAP kinase activated protein-kinase-2)
- RhoGAP18B (Rho GTPase activating protein at 18B)
- sw (short wing)
- step (steppke)
- raw (raw)
- mys (myospheroid)
- Dscam1 (Down syndrome cell adhesion molecule 1)
- Vang (Van Gogh)
- Pi3K92E (Phosphatidylinositol 3-kinase 92E)
- Pak3 (Pak3)
- hep (hemipterous)
- SREBP (Sterol regulatory element binding protein)
- Kdm2 (Lysine demethylase 2)
- pnr (pannier)
- Stam (Signal transducing adaptor molecule)
- Vps16A (Vacuolar protein sorting 16A)
- ens (ensconsin)
- Socs36E (Suppressor of cytokine signaling at 36E)
- Fak (Focal adhesion kinase)
- wge (winged eye)
- cora (coracle)
- SMC1 (Structural maintenance of chromosomes 1)
- Myo31DF (Myosin 31DF)
- Dark (Death-associated APAF1-related killer)
- RNaseZ (Ribonuclease Z)
- puc (puckered)
- alpha-Spec (alpha Spectrin)
- Hem (HEM-protein)
- Sos (Son of sevenless)
- aop (anterior open)
- zfh1 (Zn finger homeodomain 1)
- trio (trio)
- pigs (pickled eggs)
- ImpL2 (Ecdysone-inducible gene L2)
- S6k (Ribosomal protein S6 kinase)
- RtGEF (Rho-type guanine nucleotide exchange factor)
- yata (yata)
- fru (fruitless)
- Map205 (Microtubule-associated protein 205)
- Moe (Moesin)
- dl (dorsal)
- fray (frayed)
- kibra (kibra)
- cpa (capping protein alpha)
- CrebB (Cyclic-AMP response element binding protein B)
